Organism: Macaca mulatta
Source: Gene Ontology annotations
Aspect: biological process
Evidence codes: IBA biological aspect of ancestor; IEA electronic annotation

Genes annotated directly (3):
- LOC719262: involved in, IBA
- POLE (DNA polymerase epsilon, catalytic subunit): involved in, IBA
- POLG (DNA polymerase gamma, catalytic subunit): involved in, IEA

GO term: DNA replication proofreading
Correction of replication errors by DNA polymerase using a 3'-5' exonuclease activity.
Identifier: GO:0045004
Parent terms: is a DNA repair; is a DNA-templated DNA replication maintenance of fidelity
